# small nuclear ribonucleoprotein complex

Organism: Homo sapiens
Source: Gene Ontology annotations
Aspect: cellular component
Evidence codes: IC inferred by curator; IDA direct assay; IEA electronic annotation; NAS non-traceable author statement; TAS traceable author statement

A ribonucleoprotein complex that contains at least one RNA of the small nuclear RNA (snRNA) class and as well as its associated proteins. These are typically named after the snRNA(s) they contain, e.g. U1 snRNP, U4/U6 snRNP, or 7SK snRNP. Many, of these complexes become part of the spliceosome involved in splicing of nuclear mRNAs. Others are involved in regulation of transcription elongation or 3'-end processing of replication-dependent histone pre-mRNAs.

Genes annotated directly (17):
- ARFGEF1 (ARF guanine nucleotide exchange factor 1): part of, IDA PMID:18292223
- GEMIN4 (gem nuclear organelle associated protein 4): part of, TAS PMID:10725331
- LSM6 (LSM6 homolog, U6 small nuclear RNA and mRNA degradation associated): part of, TAS PMID:10523320
- PRPF8 (pre-mRNA processing factor 8): part of, IEA
- SLU7 (spliceosome associated SLU7): part of, IDA PMID:15181151
- SNRNP200 (small nuclear ribonucleoprotein U5 subunit 200): part of, IEA
- SNRPA1 (small nuclear ribonucleoprotein polypeptide A'): part of, TAS PMID:2928112; IEA
- SNRPB (small nuclear ribonucleoprotein polypeptides B and B1): part of, TAS PMID:2531083
- SNRPD1 (small nuclear ribonucleoprotein D1 polypeptide): part of, TAS PMID:7527560
- SNRPD2 (small nuclear ribonucleoprotein D2 polypeptide): part of, TAS PMID:1701240; IEA
- SNRPD3 (small nuclear ribonucleoprotein D3 polypeptide): part of, TAS PMID:1701240
- SNRPE (small nuclear ribonucleoprotein polypeptide E): part of, NAS PMID:2974536
- SNRPF (small nuclear ribonucleoprotein polypeptide F): part of, IDA PMID:11991638
- SNRPG (small nuclear ribonucleoprotein polypeptide G): part of, NAS PMID:7744013; IEA
- SNRPGP15 (small nuclear ribonucleoprotein polypeptide G pseudogene 15): part of, IEA
- SNRPN (small nuclear ribonucleoprotein polypeptide N): part of, TAS PMID:7512861
- TGS1 (trimethylguanosine synthase 1): part of, IC PMID:16687569

Further genes annotated to more specific terms (129):
- PPIH (peptidylprolyl isomerase H)
- SF3B2 (splicing factor 3b subunit 2)
- LUC7L3 (LUC7 like 3 pre-mRNA splicing factor)
- SNRNP27 (small nuclear ribonucleoprotein U4/U6.U5 subunit 27)
- LOC124906134 (uncharacterized LOC124906134)
- SNRPC (small nuclear ribonucleoprotein polypeptide C)
- CD2BP2 (CD2 cytoplasmic tail binding protein 2)
- MEPCE (methylphosphate capping enzyme)
- Homo sapiens (human) ncRNA
- SNRNP48 (small nuclear ribonucleoprotein U11/U12 subunit 48)
- SF3B4 (splicing factor 3b subunit 4)
- LOC124904613 (U1 spliceosomal RNA)
- LOC124905314 (uncharacterized LOC124905314)
- DDX23 (DEAD-box helicase 23)
- RBMX2 (RNA binding motif protein X-linked 2)
- ZMAT5 (zinc finger matrin-type 5)
- Homo sapiens (human) HSALNT0290308
- Homo sapiens (human) HSALNT0290310
- Homo sapiens (human) non-protein coding lnc-SERHL2-4:1
- TXNL4A (thioredoxin like 4A)
- LUC7L2 (LUC7 like 2, pre-mRNA splicing factor)
- LSM2 (LSM2 homolog, U6 small nuclear RNA and mRNA degradation associated)
- LSM8 (LSM8 homolog, U6 small nuclear RNA associated)
- LOC100132062 (uncharacterized LOC100132062)
- LOC105370449 (uncharacterized LOC105370449)
- SNIP1 (Smad nuclear interacting protein 1)
- PRPF4 (pre-mRNA splicing tri-snRNP complex factor PRPF4)
- HEXIM1 (HEXIM P-TEFb complex subunit 1)
- PHF5A (PHD finger protein 5A)
- LOC124906376 (uncharacterized LOC124906376)
- CYP1B1-AS1 (CYP1B1 antisense RNA 1)
- LSM7 (LSM7 homolog, U6 small nuclear RNA and mRNA degradation associated)
- LINC00869 (long independently transcribed non-coding RNA 869)
- LSM3 (LSM3 homolog, U6 small nuclear RNA and mRNA degradation associated)
- PRPF18 (pre-mRNA processing factor 18)
- SNRNP25 (small nuclear ribonucleoprotein U11/U12 subunit 25)
- DDX39B (DExD-box helicase 39B)
- LINC01780 (long independently transcribed non-coding RNA 1780)
- LOC124904972 (uncharacterized LOC124904972)
- TAF12-DT (TAF12 divergent transcript)
- LINC00265 (long independently transcribed non-coding RNA 265)
- Homo sapiens (human) novel transcript
- SNRNP35 (small nuclear ribonucleoprotein U11/U12 subunit 35)
- PRPF3 (pre-mRNA processing factor 3)
- SF3B1 (splicing factor 3b subunit 1)
- PRPF31 (pre-mRNA processing factor 31)
- LOC124903931 (uncharacterized LOC124903931)
- PDCD7 (programmed cell death 7)
- C1RL-AS1 (C1RL antisense RNA 1)
- WEE2-AS1 (WEE2 antisense RNA 1)
- LOC100128988 (uncharacterized LOC100128988)
- SNRPB2 (small nuclear ribonucleoprotein polypeptide B2)
- Homo sapiens (human) non-coding RNA
- TSSC4 (tumor suppressing subtransferable candidate 4)
- SF3B3 (splicing factor 3b subunit 3)
- LARP7 (La ribonucleoprotein 7, transcriptional regulator)
- TTTY14 (testis expressed transcript, Y-linked 14)
- HTATSF1 (HIV-1 Tat specific factor 1)
- U2SURP (U2 snRNP associated SURP domain containing)
- LSM5 (LSM5 homolog, U6 small nuclear RNA and mRNA degradation associated)
- RNPC3 (RNA binding region (RNP1, RRM) containing 3)
- LSM4 (LSM4 homolog, U6 small nuclear RNA and mRNA degradation associated)
- PRPF40B (pre-mRNA processing factor 40B)
- TXNL4B (thioredoxin like 4B)
- Homo sapiens (human) RNA, U11 small nuclear
- LINC00471 (long independently transcribed non-coding RNA 471)
- SF3A2 (splicing factor 3a subunit 2)
- SF3B6 (splicing factor 3b subunit 6)
- LOC107986528 (uncharacterized LOC107986528)
- SF3A1 (splicing factor 3a subunit 1)
- LINC03126 (long independently transcribed non-coding RNA 3126)
- Homo sapiens (human) RNA, U12 small nuclear
- AAR2 (AAR2 splicing factor)
- DDX46 (DEAD-box helicase 46)
- LOC124903091 (U6 spliceosomal RNA)
- LOC124902190 (uncharacterized LOC124902190)
- LOC105370614 (uncharacterized LOC105370614)
- RN7SK (RNA component of 7SK nuclear ribonucleoprotein)
- RBM42 (RNA binding motif protein 42)
- SNRNP40 (small nuclear ribonucleoprotein U5 subunit 40)
- Homo sapiens (human) HSALNT0290309
- Homo sapiens (human) HSALNT0001803
- LSM11 (LSM11, U7 small nuclear RNA associated)
- Homo sapiens (human) HSALNT0143440
- ATP1A1-AS1 (ATP1A1 antisense RNA 1)
- Homo sapiens (human) HSALNT0278423
- Homo sapiens (human) HSALNT0001802
- Homo sapiens (human) HSALNT0098818
- SNRPA (small nuclear ribonucleoprotein polypeptide A)
- CENATAC (centrosomal AT-AC splicing factor)
- LSM10 (LSM10, U7 small nuclear RNA associated)
- USP2-AS1 (USP2 antisense RNA 1)
- Homo sapiens (human) HSALNT0290307
- PRPF40A (pre-mRNA processing factor 40A)
- Homo sapiens (human) HSALNT0209346
- LINC00910 (long independently transcribed non-coding RNA 910)
- PRPF6 (pre-mRNA processing factor 6)
- LOC105377596 (uncharacterized LOC105377596)
- ZMAT2 (zinc finger matrin-type 2)
- LOC105370088 (uncharacterized LOC105370088)
- PRPF39 (pre-mRNA processing factor 39)
- LINC02580 (long independently transcribed non-coding RNA 2580)
- SF3B5 (splicing factor 3b subunit 5)
- ZRSR2 (zinc finger CCCH-type, RNA binding motif and serine/arginine rich 2)
- LOC105378690 (uncharacterized LOC105378690)
- LOC107986337 (uncharacterized LOC107986337)
- ZCRB1 (zinc finger CCHC-type and RNA binding motif containing 1)
- LOC105375683 (uncharacterized LOC105375683)
- LOC124904137 (U2 spliceosomal RNA)
- SF3A3 (splicing factor 3a subunit 3)
- SART3 (spliceosome associated factor 3, U4/U6 recycling protein)
- LOC124904135 (U2 spliceosomal RNA)
- SNRNP70 (small nuclear ribonucleoprotein U1 subunit 70)
- Homo sapiens (human) non-protein coding lnc-SERHL2-4:2
- Homo sapiens (human) novel transcript, antisense to SNX6
- LINC01138 (long independently transcribed non-coding RNA 1138)
- Homo sapiens (human) HSALNT0290304
- ENO1-AS1 (ENO1 antisense RNA 1)
- LUC7L (LUC7 like)
- USP39 (ubiquitin specific peptidase 39)
- RNVU1-30 (RNA, variant U1 small nuclear 30)
- SNU13 (small nuclear ribonucleoprotein 13)
- BUD13 (BUD13 spliceosome associated protein)
- PVT1 (Pvt1 oncogene)
- EFTUD2 (elongation factor Tu GTP binding domain containing 2)
- SART1 (spliceosome associated factor 1, recruiter of U4/U6.U5 tri-snRNP)
- OVAAL (ovarian adenocarcinoma amplified long non-coding RNA)
- Homo sapiens (human) non-protein coding lnc-HM13-3:1
- LOC107984784 (uncharacterized LOC107984784)

Identifier: GO:0030532
Synonyms: small nuclear ribonucleoprotein; snRNP
Parent terms: is a Sm-like protein family complex; is a nuclear protein-containing complex; is a ribonucleoprotein complex
Child terms with annotated genes: U7 snRNP (7); spliceosomal snRNP complex (136); 7SK snRNP (4)
